Organism: Homo sapiens
Source: miEAA, NPInter mature

microRNAs (16):
hsa-miR-103a-2-5p hsa-miR-1237-3p hsa-miR-1248 hsa-miR-1302 hsa-miR-137-3p hsa-miR-2115-3p hsa-miR-218-1-3p hsa-miR-3122 hsa-miR-4257 hsa-miR-4298 hsa-miR-551b-3p hsa-miR-556-3p hsa-miR-636 hsa-miR-649 hsa-miR-664a-3p hsa-miR-888-3p

microRNA set: KLRK1
